Organism: Schizosaccharomyces pombe
Source: PomBase single-locus phenotype annotations

Genes whose perturbation gives this phenotype (1):
- myo51 (myosin type V): myo51delta (deletion, microscopy) PMID:24798735

Phenotype: decreased medial cortical node movement during contractile ring assembly
A cellular process phenotype observed in the vegetative growth phase of the life cycle in which medial cortical nodes move less frequently, and over shorter distances, than normal. During contractile ring assembly, medial cortical nodes normally move towards the cell center, and condense into a ring.
Identifier: FYPO:0003443
Synonyms: decreased medial cortical node movement during actomyosin contractile ring assembly; decreased medial cortical node movement during contractile ring assembly during vegetative growth; reduced medial cortical node movement during contractile ring assembly
Parent terms: is a abnormal cytokinesis during vegetative growth
